Hyperlysinemia
Homo sapiens, Orphanet rare diseases and associated genes

A rare autosomal recessive disorder of lysine metabolism characterized by elevated levels of lysine in the cerebrospinal fluid and blood. Hyperlysinemia type I has been associated with a highly variable phenotype including seizures, hypotonia, and mild psychomotor delay, although isolated hyperlysinemia is probably a benign condition.

Identifier: ORPHA:2203
Parent terms: is a Disorder of lysine and hydroxylysine metabolism; is a Neurometabolic disease

Associated genes (1):
- AASS (aminoadipate-semialdehyde synthase): disease-causing germline mutation(s), PMID:23570448 PMID:23890588 PMID:10775527
